Organism: Homo sapiens
Source: ChEA3 tissue library, retina
Content: genes co-expressed with the factor in samples of this tissue

Co-expressed genes (300):
USP49, PUM2, ZNF318, DNMT3A, ZSCAN12, CRACD, HNRNPU, LCOR, FAM117B, SEMA6C, ZSCAN23, NSUN6, PAPOLG, MTF2, EMSY, RCOR3, PBRM1, FBXO11, IPO9, PDE7A, NSD3, KLHL23, BICD1, MLLT10, DHX9,
ZSCAN9, INSM2, ZNF184, NAA16, BCL11A, PTBP2, PCGF3, TPR, NR2C2, PDS5B, EZH2, NFYA, TNKS, RBBP4, BACH2, MSH6, MSL2, PGBD1, CNTRL, KCNS2, CEP170, SNAPC3, CELSR3, KIAA1958, ZC3H11A,
NVL, ENAH, SPAST, RP3-403A15.5, UBR5, PRP4K, EML4, CCNT2, ARHGEF7, DHX57, DMTF1, THUMPD2, FARP1, SRSF10, ATF7IP, PHF14, ANKRD10, TCERG1, RASGEF1B, CNOT6, TRIM24, CCNJ, PBX1, SUPT20H, CXXC4,
C2orf68, WDR27, SFPQ, ZSCAN16, CCT6A3P, NDUFAF7, ACVR2B, SRSF12, NBPF12, CHD1, DACH1, N4BP2, SECISBP2, UHRF2, CELF1, SUPT7L, SMARCAD1, ZBTB39, STAG3, CEP68, UBXN7, TRIM33, MTCL3, ROBO2, CCDC88A,
AGAP4, WDCP, GRIP1, NKTR, CHD7, TMEM170B, NIPBL, FUBP1, STXBP5L, PSPC1, LDLRAD3, EPC2, MAGI1, H3-3A, ZMYM2, MEX3A, KIAA1586, YEATS2, GLCCI1, ZNF638, POGZ, TSTD2, KALRN, SLC22A23, RSRC2,
KCNK3, SLC4A8, NOL4, FANCL, TMEM151B, RBM8A, ZKSCAN8, CPSF6, SENP7, ZBTB18, TRIM71, SF3B1, SETD5, TUT4, DHX36, ZNF608, CREB1, HNRNPH1, FAM184A, SREK1, U2SURP, SP3, ZNF84, AHSA2P, ACBD6,
MTX3, CCDC82, RBM12B, PLEKHA8, PURG, PHF20L1, PLCL2, ZNF140, KCTD3, PGAP1, VASH2, KCNT2, TIA1, SNRNP200, AKT3, PANK3, LCORL, ARL5B, FANCC, KLF12, RFX3, ZNF195, NPR2, PRPF39, ZFP62,
ZBTB10, MATR3, DCP1A, DST, C9orf72, ADGRA3, MED13L, KIAA0408, PMS1, CCDC14, GCFC2, WDR48, GTF2I, EPC1, CNOT2, TAF11, SEMA6A, ZNF300, NUDT3, C2CD5, IGSF9B, PNISR, CCDC60, ADGRL2, ZKSCAN7,
NSD1, MARCHF8, NRXN1, KMT5B, PCDHB15, DNAJC8P1, SESTD1, ANAPC4, ADGRB3, MACROH2A1, GREB1, FUT9, MAPK8, SNRPGP10, MARCHF6, TCF12, ZNF454, MVB12B, GRIK2, ZNF678, SKIDA1, ZNF251, STOX2, KIDINS220, KDM1A,
LRP6, MAML3, BCLAF1, PRDM1, NR2C1, ZNF138, FNBP4, CDH12P2, ZNF117, TTC14, CELF3, PTPRO, RBM6, NEK3, UBE2Q2P2, RBM33, ZNF852, RNF214, RNF144A, WDR33, SH3YL1, MRPS31P5, ARGLU1, DUXAP6, ZBTB26,
DHX15, SEMA6D, RCOR2, CCDC112, SPATA46, FNBP1L, RBM5, THSD7A, HNRNPR, ZNF704, IL18BP, ERV3-1, SLCO5A1, ZSWIM5, CLK2, RXRG, INTS8, ATL2, MED23, RP11-33B1.1, TFDP2, SOX4, GPHRB, TRMT13, TSC1,
SOX11, TRIM13, DCAF16, TMTC4, CAVIN4, UBN2, HDAC2, STRIP1, PHIP, INTS7, HECTD2, FBXO42, YTHDC2, PTMA, DAPK1, ZNF605, RBPJ, CPAP, CDC7, TMEFF1, AADAT, LRRTM2, BTAF1, SMARCA5, RP11-488L18.4

Transcription factor: TET3 (tet methylcytosine dioxygenase 3)
